GO term: positive regulation of fibrinolysis
Species: Mus musculus
Database: Gene Ontology annotations
Description: Any process that activates, maintains or increases the frequency, rate or extent of fibrinolysis, an ongoing process that solubilizes fibrin, resulting in the removal of small blood clots.
Identifier: GO:0051919
Synonyms: up regulation of fibrinolysis; up-regulation of fibrinolysis; upregulation of fibrinolysis
Parent terms: is a negative regulation of blood coagulation; is a positive regulation of biological process; is a regulation of fibrinolysis
Regulates: positively regulates fibrinolysis
Aspect: biological process
Evidence codes: IBA biological aspect of ancestor; IEA electronic annotation; ISO sequence orthology

Genes annotated directly (4):
- F11 (coagulation factor XI): involved in, IBA; IEA; ISO
- F12 (coagulation factor XII (Hageman factor)): involved in, IEA; ISO
- Klkb1 (kallikrein B, plasma 1): involved in, IBA; IEA; ISO
- Plg (plasminogen): involved in, ISO
